Transcription factor: Hmga1 (high mobility group AT-hook 1)
Species: Mus musculus
Database: DoRothEA, low-confidence levels D and E
Confidence scale: A (highest, curated) to E (lowest, predicted from motifs or co-expression)

Confidence D, negative mode of regulation (3):
Cdh1, Xpa, Brca1

Confidence D, positive mode of regulation (14):
- Twist1 (twist basic helix-loop-helix transcription factor 1)
- Cdc25a (cell division cycle 25A)
- Cryab (crystallin, alpha B)
- Trp53 (transformation related protein 53)
- Pou1f1 (POU domain, class 1, transcription factor 1)
- Il2ra (interleukin 2 receptor, alpha chain)
- Ptgs2 (prostaglandin-endoperoxide synthase 2)
- Rag2 (recombination activating gene 2)
- Cd44 (CD44 antigen)
- Insr (insulin receptor)
- Sp1 (trans-acting transcription factor 1)
- Il1b (interleukin 1 beta)
- Kl (klotho)
- Fgl1 (fibrinogen-like protein 1)
